# condensed chromosome, centromeric region (GO:0000779)

Organism: Homo sapiens
Source: miEAA, GO Annotations indirect mature

microRNAs (222):
hsa-let-7a-5p hsa-let-7b-5p hsa-let-7e-5p hsa-let-7i-5p hsa-miR-1-3p hsa-miR-100-5p hsa-miR-106a-3p hsa-miR-106b-5p hsa-miR-122-5p hsa-miR-124-3p hsa-miR-1246 hsa-miR-1247-3p hsa-miR-125b-5p hsa-miR-1276 hsa-miR-128-3p hsa-miR-1281 hsa-miR-1283 hsa-miR-1289 hsa-miR-1303 hsa-miR-1304-3p hsa-miR-1307-3p hsa-miR-130a-3p hsa-miR-130b-3p hsa-miR-143-5p hsa-miR-1468-3p
hsa-miR-148a-3p hsa-miR-148b-5p hsa-miR-150-5p hsa-miR-154-5p hsa-miR-155-5p hsa-miR-16-5p hsa-miR-17-5p hsa-miR-1825 hsa-miR-186-5p hsa-miR-187-3p hsa-miR-192-5p hsa-miR-193b-3p hsa-miR-1976 hsa-miR-208a-5p hsa-miR-208b-5p hsa-miR-20a-5p hsa-miR-20b-5p hsa-miR-215-3p hsa-miR-215-5p hsa-miR-216a-3p hsa-miR-222-3p hsa-miR-2276-3p hsa-miR-24-3p hsa-miR-301a-3p hsa-miR-301b-3p
hsa-miR-30a-5p hsa-miR-30b-5p hsa-miR-30c-5p hsa-miR-30d-5p hsa-miR-30e-5p hsa-miR-31-3p hsa-miR-3129-3p hsa-miR-3135b hsa-miR-3153 hsa-miR-3163 hsa-miR-3168 hsa-miR-3190-5p hsa-miR-3198 hsa-miR-320a-3p hsa-miR-320e hsa-miR-324-5p hsa-miR-329-3p hsa-miR-330-3p hsa-miR-331-3p hsa-miR-335-5p hsa-miR-339-5p hsa-miR-34a-5p hsa-miR-34c-5p hsa-miR-361-3p hsa-miR-3613-3p
hsa-miR-3616-5p hsa-miR-362-3p hsa-miR-3620-3p hsa-miR-3650 hsa-miR-3652 hsa-miR-3665 hsa-miR-3666 hsa-miR-3681-3p hsa-miR-370-3p hsa-miR-371b-3p hsa-miR-374c-5p hsa-miR-375-3p hsa-miR-376c-3p hsa-miR-3926 hsa-miR-3941 hsa-miR-3973 hsa-miR-411-5p hsa-miR-4263 hsa-miR-4279 hsa-miR-4282 hsa-miR-4294 hsa-miR-4295 hsa-miR-4309 hsa-miR-4315 hsa-miR-432-5p
hsa-miR-4421 hsa-miR-4422 hsa-miR-4430 hsa-miR-4438 hsa-miR-4485-5p hsa-miR-449a hsa-miR-449b-3p hsa-miR-449b-5p hsa-miR-4539 hsa-miR-454-3p hsa-miR-4638-5p hsa-miR-4668-5p hsa-miR-4679 hsa-miR-4684-5p hsa-miR-4714-3p hsa-miR-4719 hsa-miR-4722-3p hsa-miR-4724-5p hsa-miR-4790-5p hsa-miR-4799-5p hsa-miR-484 hsa-miR-500b-3p hsa-miR-504-3p hsa-miR-519d-3p hsa-miR-520d-5p
hsa-miR-520g-3p hsa-miR-520h hsa-miR-524-5p hsa-miR-548a-5p hsa-miR-548ab hsa-miR-548ac hsa-miR-548ad-5p hsa-miR-548ae-5p hsa-miR-548aj-5p hsa-miR-548ak hsa-miR-548am-5p hsa-miR-548ao-5p hsa-miR-548ap-5p hsa-miR-548aq-5p hsa-miR-548ar-5p hsa-miR-548as-3p hsa-miR-548as-5p hsa-miR-548au-3p hsa-miR-548au-5p hsa-miR-548av-3p hsa-miR-548aw hsa-miR-548ax hsa-miR-548ay-5p hsa-miR-548b-5p hsa-miR-548bb-3p
hsa-miR-548bb-5p hsa-miR-548c-5p hsa-miR-548d-3p hsa-miR-548d-5p hsa-miR-548f-5p hsa-miR-548g-3p hsa-miR-548g-5p hsa-miR-548h-3p hsa-miR-548h-5p hsa-miR-548i hsa-miR-548j-5p hsa-miR-548o-5p hsa-miR-548s hsa-miR-548w hsa-miR-548x-5p hsa-miR-548y hsa-miR-548z hsa-miR-5580-3p hsa-miR-5583-5p hsa-miR-5584-3p hsa-miR-5585-5p hsa-miR-559 hsa-miR-5692a hsa-miR-5698 hsa-miR-5699-3p
hsa-miR-573 hsa-miR-576-5p hsa-miR-586 hsa-miR-593-3p hsa-miR-593-5p hsa-miR-603 hsa-miR-610 hsa-miR-615-3p hsa-miR-6499-3p hsa-miR-6504-3p hsa-miR-6507-3p hsa-miR-655-3p hsa-miR-657 hsa-miR-6715a-3p hsa-miR-6727-3p hsa-miR-6729-3p hsa-miR-6732-3p hsa-miR-6733-5p hsa-miR-6739-3p hsa-miR-6739-5p hsa-miR-6741-3p hsa-miR-6747-3p hsa-miR-6750-3p hsa-miR-6771-3p hsa-miR-6773-3p
hsa-miR-6778-3p hsa-miR-6807-5p hsa-miR-6813-3p hsa-miR-6814-5p hsa-miR-6826-5p hsa-miR-6849-3p hsa-miR-6874-3p hsa-miR-6879-3p hsa-miR-6890-3p hsa-miR-6893-3p hsa-miR-6895-3p hsa-miR-7151-3p hsa-miR-7158-3p hsa-miR-767-5p hsa-miR-8070 hsa-miR-8485 hsa-miR-891a-3p hsa-miR-92a-3p hsa-miR-92b-3p hsa-miR-93-3p hsa-miR-93-5p hsa-miR-935
